# enterokinase deficiency

Organism: Xenopus tropicalis
Source: Alliance of Genome Resources disease annotations
Evidence codes: IEA electronic annotation

An intestinal disease characterized by early-onset failure to thrive, edema, hypoproteinemia, diarrhea and fat malabsorption that has material basis in homozygous or compound heterozygous mutation in the TMPRSS15 gene on chromosome 21q21.1.

Associated genes (1):
- tmprss15 (transmembrane serine protease 15): implicated via orthology, IEA based on TMPRSS15 (Hsa)

Identifier: DOID:0111667
Synonyms: congenital enterokinase deficiency; congenital enteropathy due to enteropeptidase deficiency; deficiency of enteropeptidase; enteropeptidase deficiency; TMPRSS15-RELATED CONDITION; TMPRSS15-RELATED DISORDERS
Parent terms: is a autosomal recessive disease; is a intestinal disease; is a inherited metabolic disorder
